# Uniparental disomy of 13

Organism: Homo sapiens
Source: Enrichr library Rare Diseases AutoRIF ARCHS4 Predictions
Set type: genes associated with a disease
Resource: https://amp.pharm.mssm.edu/geneshot/

Genes (200):
ABR, ACAP3, ACIN1, ADAR, ADD1, AFF4, AGPAT3, AKT1, ANAPC2, ANKRD52, ARAP1, ARHGAP35, ARHGEF11, ARHGEF2, ATG2A, ATN1, ATRN, ATXN1L, ATXN2L, ATXN7L3, BAG6, BAZ2A, BLTP2, CABIN1, CAMTA2,
CDC42BPB, CHD3, CIC, CLASRP, CLCN7, CMTR1, CREBBP, CSNK1G2, CUL9, CYTH1, DDX17, DENND4B, DIDO1, DIP2B, DNAJB2, DNAJC5, DNM2, DVL3, DYNC1H1, EHBP1L1, ELF4, EP300, ERF, EXOC7, FAM168A,
FAM168B, FAM53B, FBRS, FURIN, GAK, GBF1, GNAI2, GNB1, GPR107, GRINA, GRK2, HECTD4, HIVEP2, HNRNPUL1, HNRNPUL2, HTT, HUWE1, IGF2R, INPPL1, INTS1, IQSEC1, ISY1-RAB43, KDM2A, KDM3B, KDM4B,
KDM5C, KHNYN, KLF13, KMT2B, LENG8, LRCH4, LRP10, MACF1, MAN2C1, MAPK8IP3, MAPKAPK2, MARF1, MARK2, MCM3AP, MED13L, MEF2D, MGRN1, MINK1, MLLT6, MOGS, MPRIP, MYH9, MYO9B, N4BP1, NBEAL2,
NCOR2, NDST1, NEURL4, NFE2L1, NOP9, NUMA1, OGFR, PACS1, PACSIN2, PBX2, PCNX1, PCNX3, PHF2, PHRF1, PI4KA, PICALM, PKD1P1, PLCG1, PLEKHM2, PLXNB2, POLR2A, PPP1R12C, PPP1R9B, PPP3R1, PPP6R1,
PPP6R2, PREX1, PRR12, PRRC2A, PRRC2B, PTPN23, RAB35, RAB5B, RAI1, RALGDS, RAPGEF1, RERE, REXO1, RNF169, RP11-958N24.1, RXRA, SBF1, SBNO2, SCAF1, SEC16A, SEPTIN9, SF1, SGSM2, SH3BP5L, SIK3,
SIN3B, SKI, SMCR8, SMG5, SPTAN1, SRCAP, SREBF2, SRRM2, STAT6, SUN2, SUPT6H, SYMPK, TAOK2, TBC1D9B, TCF20, TECPR2, TEP1, TGOLN2, TLN1, TMEM127, TMEM259, TMEM63B, TNK2, TNRC18, TRAPPC10,
TRAPPC14, TRIM25, TRIP12, TRRAP, TYK2, UBR4, ULK1, UPF1, USP19, VAV2, VPS13D, WDFY3, WDR26, WDR81, WDR82, WDTC1, WNK1, ZC3H7B, ZDHHC5, ZMIZ2, ZNF316, ZNF592, ZNF710, ZNF865, ZSWIM8
